# Duodenal stenosis

Organism: Homo sapiens
Source: Human Phenotype Ontology gene annotations

The narrowing or partial blockage of a portion of the duodenum.

Genes with this phenotype in their diseases (28):
- FANCG (FA complementation group G): Fanconi anemia (ORPHA:84, occasional)
- BRCA1 (BRCA1 DNA repair associated): Fanconi anemia (ORPHA:84, occasional)
- XRCC2 (X-ray repair cross complementing 2): Fanconi anemia (ORPHA:84, occasional)
- SMAD4 (SMAD family member 4): Myhre syndrome (OMIM:139210, 1/11)
- MAD2L2 (mitotic arrest deficient 2 like 2): Fanconi anemia (ORPHA:84, occasional)
- PALB2 (partner and localizer of BRCA2): Fanconi anemia (ORPHA:84, occasional)
- RAD51 (RAD51 recombinase): Fanconi anemia (ORPHA:84, occasional)
- RFWD3 (ring finger and WD repeat domain 3): Fanconi anemia (ORPHA:84, occasional)
- WNT7B (Wnt family member 7B): Matthew-Wood syndrome (ORPHA:2470, occasional)
- STRA6 (signaling receptor and transporter of retinol STRA6): Matthew-Wood syndrome (ORPHA:2470, occasional)
- FOXF1 (forkhead box F1): Congenital alveolar capillary dysplasia (ORPHA:210122, occasional)
- ERCC4 (ERCC excision repair 4, endonuclease catalytic subunit): Fanconi anemia (ORPHA:84, occasional)
- FANCF (FA complementation group F): Fanconi anemia (ORPHA:84, occasional)
- FANCD2 (FA complementation group D2): Fanconi anemia (ORPHA:84, occasional)
- FANCC (FA complementation group C): Fanconi anemia (ORPHA:84, occasional)
- FANCE (FA complementation group E): Fanconi anemia (ORPHA:84, occasional)
- SLX4 (SLX4 structure-specific endonuclease subunit): Fanconi anemia (ORPHA:84, occasional)
- BRIP1 (BRCA1 interacting DNA helicase 1): Fanconi anemia (ORPHA:84, occasional)
- FANCM (FA complementation group M): Fanconi anemia (ORPHA:84, occasional)
- UBE2T (ubiquitin conjugating enzyme E2 T): Fanconi anemia (ORPHA:84, occasional)
- FANCL (FA complementation group L): Fanconi anemia (ORPHA:84, occasional)
- FANCI (FA complementation group I): Fanconi anemia (ORPHA:84, occasional)
- FANCB (FA complementation group B): Fanconi anemia (ORPHA:84, occasional)
- BRCA2 (BRCA2 DNA repair associated): Fanconi anemia (ORPHA:84, occasional)
- FAAP100 (FA core complex associated protein 100): Fanconi anemia (ORPHA:84, occasional)
- CDC45 (cell division cycle 45): Meier-Gorlin syndrome 7 (OMIM:617063, 1/15)
- FANCA (FA complementation group A): Fanconi anemia (ORPHA:84, occasional)
- RAD51C (RAD51 paralog C): Fanconi anemia (ORPHA:84, occasional)

Identifier: HP:0100867
Synonyms: Duodenal stenosis/atresia
Parent terms: is a Abnormal duodenum morphology; is a Small intestinal stenosis
